ZXDB (zinc finger X-linked duplicated B)
Homo sapiens, ChEA3 tissue library, prostate

Content: genes co-expressed with the factor in samples of this tissue

Co-expressed genes (300):
PPP4R4, ZXDA, TM2D2, TNFRSF21, ITGA2, GCLM, FAAH2, RAB9A, DYNLT3, EDN1, ARHGAP42, DHX32, LIPM, PPTC7, SMCO2, RIOK3, C3orf52, HIVEP2, ELF1, SYF2P2, CEACAM1, HMOX1, SESTD1, GAREM1, CMAS,
RPL7P25, RAP2B, MED13, CASP3, SERTAD2, GALNT5, OTUD4, ABHD17B, PITPNB, RP11-640B6.1, MED14, BIRC3, GK, NUP50, WDR44, RP2, RAET1L, CCDC6, GNA13, OSER1, SLC9C1, RP11-15J10.1, RP11-62J1.3, ZNF165, MYO5B,
ITGB8, VPS4B, SEC24B, MAPK6P3, ASB7, MYO1B, RP11-214K3.5, RP11-247I13.6, FOXN2, FBXW10B, SGPP2, FRS2, PMAIP1, NFKB1, ALOXE3, RPS2P44, SLC20A2, RIPK2, WASL, NOP56P3, KPNA4, TMEM45B, ARL14, RSL24D1P8, ZBTB21,
DNAJA1, IFNA20P, RCOR1, OXSR1, GOLGA7, NKRF, CD55, STX3, NXPE2, ADAM9, LURAP1L, HDX, SRFBP1, ZSCAN12P1, SERPINE3, ZSWIM6, UTP3, NXT2, PRPS1P2, LCN2, ABI1, TP53RK, SLC41A2, KLF5, MID2,
CLDN1, FHIP1A, TMEM9B, SP6, COQ10B, SGMS2, SLK, SQOR, JTBP1, RP11-113K21.3, UBE2A, MAST4, TDRP, CTC-432M15.3, USP38, ADAD1P2, HSPD1P21, CAB39, GCSAM, USP9X, DSG2, KCNK1, WARS1P1, ATP5MFP6, DDX47,
RPL17P11, RAB1A, RP3-389A20.5, EGLN3, CLINT1, ABHD3, TNFAIP3, MTM1, LMO7, RAB11FIP1, ZNF597, SACK1B, MET, ZDHHC9, THAP2, INSIG2, CEACAM6, IFNGR1, OR2A7, TGS1, TP53BP2, TAB2, TXNL1, HBEGF, EGR4,
RNF111, FBXO30, IL13RA2, RBM11, MMP3, MACC1, PABIR1, COPB1, RP1-34B20.19, POLR3F, MXD1, KLHL11, SLFN5, JADE3, BACH2, FOXQ1, MAP2K4, PLAA, CXCL16, RB1, BMS1P8, SPIN4, IFIT5, BPNT2, MED21,
CCL7, AC114812.10, UBE2G1, MBP, MPZL3, IFIH1, TACSTD2, BMP2, SPINT5P, CNST, HCCS, PANX1, RP11-624D20.1, SLC38A2, CD274, HIVEP1, GADD45A, KPNA7, SEC24A, STAM, RP11-689E3.2, RAMAC, ZBTB34, ACVR1, USO1,
RP6-99M1.1, PLCXD2, VNN1, ZBTB5, PEX12, TSG101, UGT1A5, ITGAV, CTC-287O8.1, MPZL2, ADGRF1, GALNT4, NFYA, HK2, IGLV5-52, PET117, ITGB1P1, SERINC1, JPH1, C21orf91, ASCC3, IKZF5, AMZ2P1, TRMO, SAT1,
LACTB, RP11-697G4.4, SUCLA2, CTA-276O3.4, IRAK2, TAS2R6P, SERPINB4, CDV3, NR1D1, HMGN1P17, MYZAP, BMS1P11, CDYL, RAB22A, ANKRD22, ALG2, TGDS, KRT12, RRAS2, YWHAZ, FTLP14, SLC14A1, CDK7, TTC9, IL7,
VEZT, UBE2H, HIGD1A, OR2A3P, KDM7A, PSMC1, ARCN1, FAM3C, CXCL17, RP11-385D13.1, PLAGL2, KRTAP3-1, PLIN2, IFNGR2, UBQLN1, NFKBIA, IPPK, CEACAM5, CSTF3, DDX18, DHRS9, SIRT1, CRY1, PSMD14, AIG1P1,
DGKE, ZFP28, SERPINB3, TMEM41B, NDUFB4P11, TM4SF1, TBK1, VGLL1, SELENOI, VEZF1, SQSTM1, BCL10, GPD2, TMPRSS11D, USPL1, CCL2, RARRES1, RP11-1113L8.6, PRDM4, CDKN2AIP, CTD-2207O23.3, AGO2, IFNE, SERPINB2, NEURL3
